Organism: Homo sapiens
Source: DGIdb

Targets (7):
- BAZ2B (bromodomain adjacent to zinc finger domain 2B): DTC
- EHMT2 (euchromatic histone lysine methyltransferase 2): DTC
- KDM4A (lysine demethylase 4A): DTC
- MRPL36 (mitochondrial ribosomal protein L36): inhibitor; ChEMBL
- POLB (DNA polymerase beta): DTC
- POLK (DNA polymerase kappa): DTC
- RPSA (ribosomal protein SA): inhibitor; ChEMBL

Compound: DEMECLOCYCLINE HYDROCHLORIDE
